Disease: Acute myeloid leukemia with CEBPA somatic mutations
Species: Homo sapiens
Database: Orphanet rare diseases and associated genes
Description: A subtype of acute myeloid leukemia with recurrent genetic abnormalities, characterized by clonal proliferation of myeloid blasts harboring somatic mutations of the CEBPA gene in the bone marrow, blood and, rarely, other tissues. It can present with anemia, thrombocytopenia, and other nonspecific symptoms related to ineffective hematopoesis (fatigue, bleeding and bruising, recurrent infections, bone pain) and/or extramedullary site involvement (gingivitis, splenomegaly).
Identifier: ORPHA:319480
Parent terms: is a Genetic tumor of hematopoietic and lymphoid tissues; is a Acute myeloid leukemia with recurrent genetic anomaly

Associated genes (1):
- CEBPA (CCAAT enhancer binding protein alpha): disease-causing somatic mutation(s), PMID:19357394 PMID:22649106
